# SAMD4B

Organism: Homo sapiens
Source: Harmonizome dataset Pathway Commons Protein-Protein Interactions
Set type: interacting protein
Association: protein-protein associations from low-throughput or high-throughput protein-protein interaction data
Measurement: association by data aggregation

sterile alpha motif domain containing 4B.  (NCBI Entrez Gene Database, 55095)

Genes (142):
KIAA0930 YWHAE CRTC3 CDC42EP1 LMO7 LARP1 SAMD4A TBC1D4 PLEKHA7 NAV1 MAP2K1 R3HDM2 RAB11FIP1 CDC25C GRIP1 AGAP3 TBC1D22B FOXO3 EPB41L3 MTMR12 ARAF KSR1 PPFIA1 MAP3K2 SHROOM3
MAST2 TSC2 PIK3C2A CYFIP2 IRS4 YWHAB DMTN HDAC5 RTKN TP53BP2 HDAC7 GIGYF1 YWHAQ RAPGEF6 BLTP3B VIPAS39 PTPN13 RAB11FIP2 DDX6 PTPN14 MARK3 CEP170B MARK2 ZFP36L2 DOCK11
SH3RF3 MARK1 SH3RF1 TBC1D5 USP8 ELAVL1 SORBS1 ZCCHC8 CEP170 KIF1B BAIAP2 KIAA1671 USP54 PUM1 SIPA1L3 CCDC6 AMPD2 NF1 BAD CDK16 PI4KB RAF1 REEP4 SOX2 MAP2K2
CAMKK1 BRAF PPM1H NCKIPSD PPFIBP1 PHLDB2 PKP2 ARHGEF2 WNK1 YWHAH PFKFB2 CLASP1 PARP8 TBC1D1 KLC4 SH3PXD2A DENND4C LIMA1 TBC1D22A YWHAG PAK4 HGS RALGPS2 DENND1A ABLIM1
KIF1C CBL EXO1 SHKBP1 GAPVD1 KLC2 PLEKHA5 UBC RICTOR PPP2R5D R3HDM1 SRGAP2 NADK CRTC2 VPS33B TPD52L1 SACK1B TRIM32 STAM IRS2 CLASP2 SORBS2 EIF4E2 YWHAZ TANC2
STK3 NELFB RASAL2 DENND4A CDK18 MTREX NELFA TTC28 EDC3 GIGYF2 GARRE1 HDAC4 CDK17 NCKAP1 LUZP1 PTPN6 CYLD

Link: http://www.ncbi.nlm.nih.gov/gene/55095
